# DY131

Organism: Homo sapiens
Source: Probes & Drugs

Targets (16):
- TP53 (tumor protein p53): biochemical pActivity 5.0
- CYP3A4 (cytochrome P450 family 3 subfamily A member 4): biochemical pActivity 5.2
- MAPT (microtubule associated protein tau): biochemical pActivity 5.18
- HSD17B10 (hydroxysteroid 17-beta dehydrogenase 10): biochemical pActivity 4.7
- KMT2A (lysine methyltransferase 2A): biochemical pActivity 4.8
- ALDH1A1 (aldehyde dehydrogenase 1 family member A1): biochemical pActivity 4.6
- ESRRB (estrogen related receptor beta): agonist
- HPGD (15-hydroxyprostaglandin dehydrogenase): biochemical pActivity 4.6
- TSHR (thyroid stimulating hormone receptor): biochemical pActivity 4.9
- ESRRG (estrogen related receptor gamma): agonist; biochemical pActivity 6.2
- RORC (RAR related orphan receptor C): biochemical pActivity 5.9
- CASP1 (caspase 1): biochemical pActivity 4.5
- HDAC6 (histone deacetylase 6): biochemical pActivity 5.69
- ALOX15 (arachidonate 15-lipoxygenase): biochemical pActivity 4.5
- KDM4E (lysine demethylase 4E): biochemical pActivity 4.55
- MEN1 (menin 1): biochemical pActivity 4.8
